Pentose Phosphate Pathway 2 WP670
Saccharomyces cerevisiae, YeastEnrichr library WikiPathways 2018

Set type: genes taking part in a curated pathway

Genes (12):
SOL3, SOL2, SOL1, RPE1, TAL1, RKI1, TKL2, GND2, ZWF1, TKL1, GND1, SOL4
